thymic cortical epithelial cell
Homo sapiens, Harmonizome dataset TISSUES Text-mining Tissue Protein Expression Evidence Scores

Thymic stromal cells include thymic cortical epithelial cells, thymic medullary epithelial cells, and dendritic cells. (BRENDA Tissue and Enzyme Source Ontology, BTO_0004562)

Set type: tissue
Association: protein-tissue associations from automated text-mining of biomedical literature
Measurement: association by text-mining

Genes (25):
- SLC46A2 (solute carrier family 46 member 2)
- LY75 (lymphocyte antigen 75)
- CD4 (CD4 molecule)
- ENPEP (glutamyl aminopeptidase)
- SRPRA (SRP receptor subunit alpha)
- KLRC3 (killer cell lectin like receptor C3)
- FOXN1 (forkhead box N1)
- CTSL (cathepsin L)
- HLA-DMA (major histocompatibility complex, class II, DM alpha)
- CTSS (cathepsin S)
- CDR1 (cerebellar degeneration related 1)
- PSMB11 (proteasome subunit beta 11)
- PRSS16 (serine protease 16)
- TAP1 (transporter 1, ATP binding cassette subfamily B member)
- TRAC (T cell receptor alpha constant)
- HLA-B (major histocompatibility complex, class I, B)
- SLC2A1 (solute carrier family 2 member 1)
- RELB (RELB proto-oncogene, NF-kB subunit)
- CTSA (cathepsin A)
- RAG2 (recombination activating 2)
- CD5 (CD5 molecule)
- CLDN1 (claudin 1)
- IL7 (interleukin 7)
- KRT14 (keratin 14)
- CCR7 (C-C motif chemokine receptor 7)
